Organism: Homo sapiens
Source: Harmonizome dataset NURSA Protein Complexes
Set type: protein complex
Association: protein-protein complex associations by identification of protein in complex recovered using IP-MS
Measurement: protein complex by immuno-precipitation followed by mass spectrometry

Genes (102):
ACTG1 ACTG2 ACTL6A AIP AKAP8L ALPG ALPI ANXA2 APLP2 C4B CCT4 CCT8 CD300LG CFAP46 CLASP2 CLINT1 CLTC CRBN CTSO DARS1 DDX17 DDX3Y DIAPH1 DSG1 EEF1A1
EEF1A2 EFCAB6 ENO1 EPRS1 FAM120A FHL3 FN1 GAPDH GTF3C2 HNRNPU HOMER3 HSP90AA1 HSP90AB1 HSPA1B HSPA1L HSPA2 HSPA5 HSPA6 HSPA8 HSPB1 IARS1 IGFBP3 IPO5 KARS1 KDM5B
KPNA2 LARS1 LMNA LYZ MARS1 MTREX MYO5C NDRG1 NIBAN2 NOTCH1 NSUN2 NUCLEOLIN PCBP1 PCBP2 PCMTD1 PGK1 PHF10 PLIN3 PRPF3 PSMD5 QARS RAB5C RARS1 RCN1 RELA
RPLP0 SEC16A SEPTIN2 SMARCA4 SMARCB1 SMARCC1 SMARCC2 SMARCD1 SMARCD2 SMARCE1 TCP1 TKT TPD52L2 TPI1 TRIP13 TUBA1C TUBA3E TUBB TUBB2A TUBB4B TUBB6 TUBB7P UBA1 UBA52 VIM
XRCC6 ZHX2

Gene set: BL2970 (ASZ1)
